base-excision repair, gap-filling
Bos taurus, Gene Ontology annotations

Repair of the damaged strand by the combined action of an apurinic endouclease that degrades a few bases on the damaged strand and a polymerase that synthesizes a 'patch' in the 5' to 3' direction, using the undamaged strand as a template.

Identifier: GO:0006287
Parent terms: is a DNA metabolic process; part of base-excision repair
Aspect: biological process
Evidence codes: IBA biological aspect of ancestor; IEA electronic annotation

Genes annotated directly (2):
- POLD1 (DNA polymerase delta 1, catalytic subunit): involved in, IBA; IEA
- POLE (DNA polymerase epsilon, catalytic subunit): involved in, IEA
